Organism: Mus musculus
Source: Alliance of Genome Resources curated wild-type expression
Aspect: anatomical structure

Genes expressed here (67):
- Tet3 (tet methylcytosine dioxygenase 3): (TS28, RNA in situ) PMID:23920106
- Lrp5 (low density lipoprotein receptor-related protein 5): (TS25, RNA in situ)
- Apobec3 (apolipoprotein B mRNA editing enzyme, catalytic polypeptide 3): (TS28, RNA in situ) PMID:23920106
- Mbd4 (methyl-CpG binding domain protein 4): (TS28, RNA in situ) PMID:23920106
- Wnt7a (WNT family member 7A): (TS25, RNA in situ)
- Sema3c (sema domain, immunoglobulin domain (Ig), short basic domain, secreted, (semaphorin) 3C): (TS25, RNA in situ)
- Esrrg (estrogen-related receptor gamma): (TS25, RNA in situ)
- Gaa (glucosidase, alpha, acid): (TS28, RNA in situ) PMID:10233847
- Kit (Kit proto-oncogene receptor tyrosine kinase): (TS25, RNA in situ)
- Gsk3b (glycogen synthase kinase 3 beta): (TS28, knock-in reporter)
- Krt20 (keratin 20): (TS25, RNA in situ)
- Gbx2 (gastrulation brain homeobox 2): (TS28, RNA in situ) PMID:8601031
- Krt10 (keratin 10): (TS28, immunohistochemistry) PMID:16837463
- Aicda (activation-induced cytidine deaminase): (TS28, RNA in situ) PMID:23920106
- Cd24a (CD24a antigen): (TS25, RNA in situ)
- Ror2 (receptor tyrosine kinase-like orphan receptor 2): (TS25, RNA in situ)
- Wnt3a (WNT family member 3A): (TS25, RNA in situ)
- Brd2 (bromodomain containing 2): (TS28, RNA in situ) PMID:9811568
- Jag1 (jagged 1): (TS25, RNA in situ)
- Fgf9 (fibroblast growth factor 9): (TS25, RNA in situ)
- Tdg (thymine DNA glycosylase): (TS28, RNA in situ) PMID:23920106
- Trp63 (transformation related protein 63): (TS28, immunohistochemistry) PMID:15922574; (TS26, immunohistochemistry) PMID:15922574
- Etv1 (ets variant 1): (TS25, RNA in situ)
- Cdh1 (cadherin 1): (TS25, RNA in situ)
- Ppard (peroxisome proliferator activator receptor delta): (TS28, knock-in reporter)
- Foxa1 (forkhead box A1): (TS28, immunohistochemistry) PMID:15567715
- Itga6 (integrin alpha 6): (TS25, RNA in situ)
- Msh2 (mutS homolog 2): (TS28, RNA in situ) PMID:23920106
- Sprr1a (small proline-rich protein 1A): (TS25, RNA in situ)
- Smug1 (single-strand selective monofunctional uracil DNA glycosylase): (TS28, RNA in situ) PMID:23920106
- Dnmt1 (DNA methyltransferase 1): (TS25, RNA in situ); (TS28, RNA in situ); 1 more
- Dnmt3b (DNA methyltransferase 3B): (TS25, RNA in situ); (TS26, RNA in situ); 2 more
- Pelo (pelota mRNA surveillance and ribosome rescue factor): (TS25, RNA in situ)
- Apobec1 (apolipoprotein B mRNA editing enzyme, catalytic polypeptide 1): (TS28, RNA in situ) PMID:23920106
- Snai3 (snail family zinc finger 3): (TS25, RNA in situ)
- Bmi1 (Bmi1 proto-oncogene, polycomb ring finger): (TS25, RNA in situ)
- Apobec2 (apolipoprotein B mRNA editing enzyme, catalytic polypeptide 2): (TS28, RNA in situ) PMID:23920106
- Eaf2 (ELL associated factor 2): (TS25, RNA in situ)
- Itga3 (integrin alpha 3): (TS25, RNA in situ)
- Tet1 (tet methylcytosine dioxygenase 1): (TS28, RNA in situ) PMID:23920106
- Krt14 (keratin 14): (TS25, RNA in situ)
- Chd2 (chromodomain helicase DNA binding protein 2): (TS28, RNA in situ) PMID:23920106
- Krt7 (keratin 7): (TS25, RNA in situ)
- Pcdh1 (protocadherin 1): (TS28, RNA in situ) PMID:18729229
- Lhfpl2 (lipoma HMGIC fusion partner-like 2): (TS28, RNA in situ) PMID:26964900
- Ung (uracil DNA glycosylase): (TS28, RNA in situ) PMID:23920106
- Axin2 (axin 2): (TS25, RNA in situ)
- Vangl2 (VANGL planar cell polarity 2): (TS26, immunohistochemistry) PMID:19363157; (TS24, RNA in situ) PMID:11709546
- Asprv1 (aspartic peptidase, retroviral-like 1): (TS28, immunohistochemistry) PMID:16837463
- Loricrin (loricrin cornified envelope precursor protein): (TS28, immunohistochemistry) PMID:16837463
- Mlh1 (mutL homolog 1): (TS28, RNA in situ) PMID:23920106
- Tet2 (tet methylcytosine dioxygenase 2): (TS28, RNA in situ) PMID:23920106
- Kremen1 (kringle containing transmembrane protein 1): (TS25, RNA in situ)
- Pms2 (PMS1 homolog2, mismatch repair system component): (TS28, RNA in situ) PMID:23920106
- Atp8a1 (ATPase phospholipid transporting 8A1): (TS28, knock-in reporter)
- Wnt10a (WNT family member 10A): (TS25, RNA in situ)
- Kdm1a (lysine (K)-specific demethylase 1A): (TS25, RNA in situ); (TS28, RNA in situ)
- Lypd3 (Ly6/Plaur domain containing 3): (TS28, immunohistochemistry) PMID:21339181
- Rgs5 (regulator of G-protein signaling 5): (TS25, RNA in situ)
- Upk1b (uroplakin 1B): (TS25, RNA in situ)
- Adgre1 (adhesion G protein-coupled receptor E1): (TS25, RNA in situ); (TS25, RNA in situ) PMID:21905163
- Stra6 (stimulated by retinoic acid gene 6): (TS24, RNA in situ) PMID:9203140
- Ror1 (receptor tyrosine kinase-like orphan receptor 1): (TS25, RNA in situ)
- Dnmt3a (DNA methyltransferase 3A): (TS27, RNA in situ); (TS26, RNA in situ); 2 more
- Gata2 (GATA binding protein 2): (TS25, RNA in situ)
- Mbd2 (methyl-CpG binding domain protein 2): (TS24, RNA in situ); (TS26, RNA in situ); 2 more
- Psap (prosaposin): (TS28, RNA in situ) PMID:7992842

Further genes annotated to more specific terms (20):
- Twist2 (twist basic helix-loop-helix transcription factor 2)
- Elf3 (E74-like factor 3)
- Tmprss2 (transmembrane protease, serine 2)
- Mif (macrophage migration inhibitory factor (glycosylation-inhibiting factor))
- Grhl2 (grainyhead like transcription factor 2)
- Rac1 (Rac family small GTPase 1)
- Ilf3 (interleukin enhancer binding factor 3)
- Rspo1 (R-spondin 1)
- Ptk2 (PTK2 protein tyrosine kinase 2)
- Wdr77 (WD repeat domain 77)
- Wnt4 (WNT family member 4)
- Wnt7b (WNT family member 7B)
- Ctnnb1 (catenin beta 1)
- Upk3a (uroplakin 3A)
- Baz2a (bromodomain adjacent to zinc finger domain, 2A)
- Msx1 (msh homeobox 1)
- Lrp6 (low density lipoprotein receptor-related protein 6)
- Lef1 (lymphoid enhancer binding factor 1)
- Wnt16 (WNT family member 16)
- Rnf187 (ring finger protein 187)

Structure: epithelium of vagina
Identifier: EMAPA:30991
Parent terms: is a female reproductive system epithelium; part of vagina
Child terms with annotated genes: epithelium of upper vagina (59); epithelium of sinovaginal bulb (59); gland of vaginal epithelium (1); rest of epithelium of vagina (2); vagina squamous epithelium (1)
